Organism: Homo sapiens
Source: Harmonizome dataset DISEASES Text-mining Gene-Disease Association Evidence Scores
Set type: disease
Association: gene-disease associations from automated text-mining of biomedical literature
Measurement: association by text-mining

Genes (91):
- ATXN1 (ataxin 1)
- ATXN2 (ataxin 2)
- ATXN3 (ataxin 3)
- CALB1 (calbindin 1)
- TTC19 (tetratricopeptide repeat domain 19)
- OPCML (opioid binding protein/cell adhesion molecule like)
- TWNK (twinkle mtDNA helicase)
- MAP1B (microtubule associated protein 1B)
- NTM (neurotrimin)
- SPTBN2 (spectrin beta, non-erythrocytic 2)
- PLEKHG4 (pleckstrin homology and RhoGEF domain containing G4)
- PVALB (parvalbumin)
- STRN (striatin)
- HAAO (3-hydroxyanthranilate 3,4-dioxygenase)
- TRH (thyrotropin releasing hormone)
- ATN1 (atrophin 1)
- NUP62 (nucleoporin 62)
- VRK1 (VRK serine/threonine kinase 1)
- RNF4 (ring finger protein 4)
- PMM2 (phosphomannomutase 2)
- NOP56 (NOP56 ribonucleoprotein)
- CHAT (choline O-acetyltransferase)
- FGF14 (fibroblast growth factor 14)
- ATXN7 (ataxin 7)
- JPH3 (junctophilin 3)
- SACS (sacsin molecular chaperone)
- PDYN (prodynorphin)
- IFI44 (interferon induced protein 44)
- ATXN10 (ataxin 10)
- SLC5A5 (solute carrier family 5 member 5)
- SLC1A6 (solute carrier family 1 member 6)
- GYPE (glycophorin E (MNS blood group))
- INPP5A (inositol polyphosphate-5-phosphatase A)
- GLO1 (glyoxalase I)
- MDH2 (malate dehydrogenase 2)
- ATXN2L (ataxin 2 like)
- MDH1 (malate dehydrogenase 1)
- S100B (S100 calcium binding protein B)
- SLC18A2 (solute carrier family 18 member A2)
- DBI (diazepam binding inhibitor, acyl-CoA binding protein)
- RAB3A (RAB3A, member RAS oncogene family)
- MAP2 (microtubule associated protein 2)
- LDHAL6B (lactate dehydrogenase A like 6B)
- MAP4 (microtubule associated protein 4)
- CS (citrate synthase)
- F13A1 (coagulation factor XIII A chain)
- LDHAL6A (lactate dehydrogenase A like 6A)
- ITPR3 (inositol 1,4,5-trisphosphate receptor type 3)
- AMPD1 (adenosine monophosphate deaminase 1)
- MBP (myelin basic protein)
- CRYAB (crystallin alpha B)
- MED12 (mediator complex subunit 12)
- ASIC1 (acid sensing ion channel subunit 1)
- SUCLG2 (succinate-CoA ligase GDP-forming subunit beta)
- REXO1L1P (REXO1 like 1, pseudogene)
- PCLAF (PCNA clamp associated factor)
- ITPR1 (inositol 1,4,5-trisphosphate receptor type 1)
- TTPA (alpha tocopherol transfer protein)
- LDHC (lactate dehydrogenase C)
- LDHB (lactate dehydrogenase B)
- MAPT (microtubule associated protein tau)
- TF (transferrin)
- SMUG1 (single-strand-selective monofunctional uracil-DNA glycosylase 1)
- TH (tyrosine hydroxylase)
- CASP2 (caspase 2)
- SYP (synaptophysin)
- SLC1A3 (solute carrier family 1 member 3)
- CEACAM1 (CEA cell adhesion molecule 1)
- TBP (TATA-box binding protein)
- PARK7 (Parkinsonism associated deglycase)
- SLC17A5 (solute carrier family 17 member 5)
- GAP43 (growth associated protein 43)
- SFTPC (surfactant protein C)
- SDF4 (stromal cell derived factor 4)
- PML (PML nuclear body scaffold)
- STS (steroid sulfatase)
- SQSTM1 (sequestosome 1)
- ME1 (malic enzyme 1)
- FECH (ferrochelatase)
- CRH (corticotropin releasing hormone)
- SLC1A2 (solute carrier family 1 member 2)
- MMUT (methylmalonyl-CoA mutase)
- ARSH (arylsulfatase family member H)
- LDHA (lactate dehydrogenase A)
- PRNP (prion protein (Kanno blood group))
- DDC (dopa decarboxylase)
- CACNA1A (calcium voltage-gated channel subunit alpha1 A)
- KLF4 (KLF transcription factor 4)
- GLUL (glutamate-ammonia ligase)
- TGM2 (transglutaminase 2)
- HSPA4 (heat shock protein family A (Hsp70) member 4)

Gene set: olivopontocerebellar atrophy
A spinocerebellar ataxia that is characterized by progressive cerebellar ataxia, leading to clumsiness in body movements, veering from midline when walking, wide-based stance, and falls without signs of paralysis or weakness and has_material_basis_in expansion of CAG triplet repeats (glutamine) resulting in degeneration of neuron in the cerebellum, pons and inferior olives. (Human Disease Ontology, DOID_14784)
